ZNF133
Homo sapiens, Enrichr library BioPlex 2017

Set type: proteins that physically interact with the named protein or belong to its complex
Resource: http://bioplex.hms.harvard.edu/

Genes (13):
- CLPP (caseinolytic mitochondrial matrix peptidase proteolytic subunit)
- DAP3 (death associated protein 3)
- FTL (ferritin light chain)
- MRPS2 (mitochondrial ribosomal protein S2)
- MRPS23 (mitochondrial ribosomal protein S23)
- MRPS7 (mitochondrial ribosomal protein S7)
- MRS2 (magnesium transporter MRS2)
- RPS27A (ribosomal protein S27a)
- SAV1 (salvador family WW domain containing protein 1)
- STK3 (serine/threonine kinase 3)
- STK4 (serine/threonine kinase 4)
- TPD52 (tumor protein D52)
- TRIM24 (tripartite motif containing 24)
